# regulation of T cell proliferation (GO:0042129)

Organism: Danio rerio
Source: FishEnrichr library GO Biological Process GeneRIF Predicted zscore
Set type: genes predicted for the term from their co-expression with genes already linked to it

Genes (60):
- atat1 (alpha tubulin acetyltransferase 1)
- atp6v1h (ATPase H+ transporting V1 subunit H)
- bace2 (beta-secretase 2)
- blvrb (biliverdin reductase B)
- cct2 (chaperonin containing TCP1, subunit 2 (beta))
- celf2 (cugbp, Elav-like family member 2)
- chn1 (chimerin 1)
- ctnnb2 (catenin, beta 2)
- cyp19a1a (cytochrome P450 family 19 subfamily A member 1a)
- elmo1 (engulfment and cell motility 1 (ced-12 homolog, C. elegans))
- en2a (engrailed homeobox 2a)
- eomesa (eomesodermin homolog a)
- epb41l5 (erythrocyte membrane protein band 4.1 like 5)
- esr1 (estrogen receptor 1)
- fam53b (family with sequence similarity 53 member B)
- galr1a (galanin receptor 1a)
- gata1a (GATA binding protein 1a)
- gata2a (GATA binding protein 2a)
- gata3 (GATA binding protein 3)
- gfi1b (growth factor independent 1B transcriptional repressor)
- gnrh2 (gonadotropin releasing hormone 2)
- hars (histidyl-tRNA synthetase)
- hcfc1b (host cell factor C1b)
- hif1aa (hypoxia inducible factor 1 subunit alpha a)
- hint2 (histidine triad nucleotide binding protein 2)
- hsp90aa1.2 (heat shock protein 90 alpha family class A member 1, tandem duplicate 2)
- islr2 (immunoglobulin superfamily containing leucine rich repeat 2)
- kctd12.1 (potassium channel tetramerization domain containing 12, tandem duplicate 1)
- kif5aa (kinesin family member 5A, a)
- ldb1b (LIM domain binding 1b)
- lmo2 (LIM domain only 2 (rhombotin-like 1))
- lpp (LIM domain containing preferred translocation partner in lipoma)
- lypd6 (LY6/PLAUR domain containing 6)
- med10 (mediator complex subunit 10)
- msi2b (musashi RNA-binding protein 2b)
- mtbl (metallothionein-B-like)
- ndr2 (nodal-related 2)
- ndufaf7 (NADH:ubiquinone oxidoreductase complex assembly factor 7)
- nolc1 (nucleolar and coiled-body phosphoprotein 1)
- nrxn2a (neurexin 2a)
- odad3 (outer dynein arm docking complex subunit 3)
- olfm1b (olfactomedin 1b)
- pak1 (p21 protein (Cdc42/Rac)-activated kinase 1)
- phox2bb (paired like homeobox 2Bb)
- plxna3 (plexin A3)
- pmela (premelanosome protein a)
- pmelb (premelanosome protein b)
- pou4f2 (POU class 4 homeobox 2)
- rab5c (RAB5C, member RAS oncogene family)
- rgs4 (regulator of G protein signaling 4)
- rln1 (relaxin 1)
- shox2 (shox homeobox 2)
- slc18a2 (solute carrier family 18 member 2)
- slc45a2 (solute carrier family 45 member 2)
- smarcc1a (SWI/SNF related BAF chromatin remodeling complex subunit C1a)
- spred2b (sprouty related EVH1 domain containing 2b)
- tmie (transmembrane inner ear)
- tp53bp2a (tumor protein p53 binding protein, 2a)
- vegfc (vascular endothelial growth factor c)
- zfpm1 (zinc finger protein, FOG family member 1)
